Gene class: Heme biosynthesis
Species: Homo sapiens
Database: Human Protein Atlas

Genes (16):
ALAD, ALAS1, ALAS2, COX10, COX15, CPOX, FECH, FXN, HMBS, IBA57, PPOX, SLC25A39, SRRD, TMEM14C, UROD, UROS
